Organism: Homo sapiens
Source: miEAA, miRPathDB Reactome mature

microRNAs (38):
- hsa-miR-1276
- hsa-miR-1293
- hsa-miR-1296-3p
- hsa-miR-138-5p
- hsa-miR-146a-3p
- hsa-miR-2115-5p
- hsa-miR-296-3p
- hsa-miR-31-5p
- hsa-miR-324-5p
- hsa-miR-34a-5p
- hsa-miR-3935
- hsa-miR-3940-5p
- hsa-miR-4304
- hsa-miR-4481
- hsa-miR-4483
- hsa-miR-4507
- hsa-miR-4745-5p
- hsa-miR-4758-5p
- hsa-miR-4766-5p
- hsa-miR-5004-3p
- hsa-miR-516a-3p
- hsa-miR-516b-3p
- hsa-miR-5693
- hsa-miR-584-5p
- hsa-miR-629-5p
- hsa-miR-652-3p
- hsa-miR-6748-5p
- hsa-miR-6756-5p
- hsa-miR-6766-5p
- hsa-miR-6770-3p
- hsa-miR-6802-5p
- hsa-miR-6822-3p
- hsa-miR-6839-3p
- hsa-miR-7162-5p
- hsa-miR-760
- hsa-miR-8057
- hsa-miR-98-5p
- hsa-miR-99b-3p

microRNA set: Nonhomologous End-Joining (NHEJ)
